toxic metabolite repair
Mus musculus, Gene Ontology annotations

A cellular process that, through single- or multi-step enzymatic reactions, repairs toxic endogenous compounds, formed as by-products of primary metabolism, by converting them into useful metabolites.

Identifier: GO:0110052
Parent terms: is a metabolite repair; is a cellular detoxification
Aspect: biological process
Evidence codes: IDA direct assay; IEA electronic annotation; IMP mutant phenotype; ISO sequence orthology; ISS sequence or structural similarity

Genes annotated directly (6):
- Adk (adenosine kinase): involved in, IMP PMID:40840445; ISS; IEA; ISO
- Suclg1 (succinate-CoA ligase, GDP-forming, alpha subunit): involved in, IEA; ISO
- Pgp (phosphoglycolate phosphatase): involved in, IDA PMID:27294321; IEA; ISO
- Mapda (N6-Methyl-AMP deaminase): involved in, IMP PMID:40840445; ISS; IEA; ISO
- Clybl (citrate lyase beta like): involved in, ISS; IEA; ISO
- Sucla2 (succinate-Coenzyme A ligase, ADP-forming, beta subunit): involved in, IEA; ISO
